# adult hypophosphatasia

Organism: Rattus norvegicus
Source: Rat Genome Database disease ontology annotations
Evidence codes: ISO sequence orthology; ISS sequence or structural similarity

A hypophosphatasia that has material basis in a heterozygous or compound heterozygous mutation of the ALPL gene on chromosome 1p36.12.

Genes annotated directly (1):
- Alpl (alkaline phosphatase, biomineralization associated): ISO from CTD; ISO from OMIM; ISO from ClinVar PMID:10094560; 1 more

Identifier: DOID:0110913
Synonyms: mild hypophosphatasia
Parent terms: is a hypophosphatasia
